cytoplasmic side of endoplasmic reticulum membrane
Gallus gallus, Gene Ontology annotations

The leaflet of the endoplasmic reticulum membrane that faces the cytoplasm, including any protein embedded in, attached to, or peripherally associated with it.

Identifier: GO:0098554
Parent terms: is a cytoplasmic side of membrane; part of endoplasmic reticulum membrane
Child terms with annotated genes: cytoplasmic side of rough endoplasmic reticulum membrane (2)
Aspect: cellular component
Evidence codes: IBA biological aspect of ancestor; IEA electronic annotation; ISS sequence or structural similarity

Genes annotated directly (7):
- EPM2A (epilepsy, progressive myoclonus type 2A, Lafora disease (laforin)): located in, IEA
- FAM105A (family with sequence similarity 105 member A): is active in, IBA | located in, IEA
- HM13 (histocompatibility minor 13): is active in, IBA | located in, IEA
- ITPR3 (inositol 1,4,5-trisphosphate receptor type 3): located in, IEA
- PTPN1 (protein tyrosine phosphatase non-receptor type 1): located in, IEA
- SPPL2A (signal peptide peptidase like 2A): is active in, IBA | located in, IEA
- SPPL2C (signal peptide peptidase like 2C): is active in, IBA | located in, IEA; ISS

Genes annotated directly: is active in, IEA (10):
- ALG5 (ALG5 dolichyl-phosphate beta-glucosyltransferase)
- KDSR (3-ketodihydrosphingosine reductase)
- CERS1 (ceramide synthase 1)
- ALG14 (ALG14 UDP-N-acetylglucosaminyltransferase subunit)
- ALG13 (ALG13, UDP-N-acetylglucosaminyltransferase subunit)
- CERS2 (ceramide synthase 2)
- SQLE (squalene epoxidase)
- ALG2 (ALG2, alpha-1,3/1,6-mannosyltransferase)
- FDFT1 (farnesyl-diphosphate farnesyltransferase 1)
- SPTLC1 (serine palmitoyltransferase long chain base subunit 1)

Further genes annotated to more specific terms (1):
RPL27
